# α-neoendorphin

Organism: Homo sapiens
Source: Probes & Drugs

Targets (4):
- MRGPRX2 (MAS related GPR family member X2): biochemical pActivity 5.37
- OPRD1 (opioid receptor delta 1): agonist; biochemical pActivity 8.0; cellular pActivity 8.77
- OPRK1 (opioid receptor kappa 1): agonist; biochemical pActivity 9.25; cellular pActivity 8.62
- OPRM1 (opioid receptor mu 1): cellular pActivity 8.14
